# CASP2

Organism: Homo sapiens
Source: Harmonizome dataset MSigDB Cancer Gene Co-expression Modules
Set type: co-expressed gene
Association: gene-gene associations by co-expression of genes across collections of microarray samples
Measurement: gene expression by microarray or RNA-seq

caspase 2, apoptosis-related cysteine peptidase. This gene encodes a member of the cysteine-aspartic acid protease (caspase) family. Caspases mediate cellular apoptosis through the proteolytic cleavage of specific protein substrates. The encoded protein may function in stress-induced cell death pathways, cell cycle maintenance, and the suppression of tumorigenesis. Increased expression of this gene may play a role in neurodegenerative disorders including Alzheimer's disease, Huntington's disease and temporal lobe epilepsy. Alternatively spliced transcript variants encoding multiple isoforms have been observed for this gene. [provided by RefSeq, Jan 2011] (NCBI Entrez Gene Database, 835)

Genes (126):
- ACR (acrosin)
- ADAM15 (ADAM metallopeptidase domain 15)
- ADAMTSL2 (ADAMTS like 2)
- ADD2 (adducin 2)
- AGER (advanced glycosylation end-product specific receptor)
- AMELX (amelogenin X-linked)
- ANKRD12 (ankyrin repeat domain 12)
- ARSL (arylsulfatase L)
- B4GALT3 (beta-1,4-galactosyltransferase 3)
- BAZ2A (bromodomain adjacent to zinc finger domain 2A)
- BOD1L1 (biorientation of chromosomes in cell division 1 like 1)
- CAMK2B (calcium/calmodulin dependent protein kinase II beta)
- CARD10 (caspase recruitment domain family member 10)
- CASP2 (caspase 2)
- CCAR1 (cell division cycle and apoptosis regulator 1)
- CNOT4 (CCR4-NOT transcription complex subunit 4)
- CNP (2',3'-cyclic nucleotide 3' phosphodiesterase)
- CNTN1 (contactin 1)
- COMMD9 (COMM domain containing 9)
- COQ10A (coenzyme Q10A)
- CRAMP1 (cramped chromatin regulator 1)
- CRCP (CGRP receptor component)
- CRYBA4 (crystallin beta A4)
- CS (citrate synthase)
- CXCR2 (C-X-C motif chemokine receptor 2)
- CYP2C9 (cytochrome P450 family 2 subfamily C member 9)
- DDX11 (DEAD/H-box helicase 11)
- DDX47 (DEAD-box helicase 47)
- DENND4A (DENN domain containing 4A)
- DGCR11 (DiGeorge syndrome critical region gene 11)
- DHX37 (DEAH-box helicase 37)
- DRG2 (developmentally regulated GTP binding protein 2)
- EFNA3 (ephrin A3)
- EML3 (EMAP like 3)
- ENTREP1 (endosomal transmembrane epsin interactor 1)
- ENTREP3 (endosomal transmembrane epsin interactor 3)
- FBXL20 (F-box and leucine rich repeat protein 20)
- FDXR (ferredoxin reductase)
- FKBP15 (FKBP prolyl isomerase family member 15)
- GHITM (growth hormone inducible transmembrane protein)
- GPA33 (glycoprotein A33)
- GPR161 (G protein-coupled receptor 161)
- GPR35 (G protein-coupled receptor 35)
- GPRIN2 (G protein regulated inducer of neurite outgrowth 2)
- GSK3A (glycogen synthase kinase 3 alpha)
- GTF2F1 (general transcription factor IIF subunit 1)
- H6PD (hexose-6-phosphate dehydrogenase/glucose 1-dehydrogenase)
- HMGXB3 (HMG-box containing 3)
- HSF4 (heat shock transcription factor 4)
- HTR2A (5-hydroxytryptamine receptor 2A)
- IFT140 (intraflagellar transport 140)
- IGHMBP2 (immunoglobulin mu DNA binding protein 2)
- IGSF9B (immunoglobulin superfamily member 9B)
- IKBKG (inhibitor of nuclear factor kappa B kinase regulatory subunit gamma)
- IRF2BP1 (interferon regulatory factor 2 binding protein 1)
- ITGA10 (integrin subunit alpha 10)
- KHNYN (KH and NYN domain containing)
- KIF1C (kinesin family member 1C)
- KMT2A (lysine methyltransferase 2A)
- LMTK2 (lemur tail kinase 2)
- LSM12 (LSM12 homolog)
- LTK (leukocyte receptor tyrosine kinase)
- M6PR (mannose-6-phosphate receptor, cation dependent)
- MED17 (mediator complex subunit 17)
- MEPCE (methylphosphate capping enzyme)
- METTL17 (methyltransferase like 17)
- MGAT1 (alpha-1,3-mannosyl-glycoprotein 2-beta-N-acetylglucosaminyltransferase)
- MMP25 (matrix metallopeptidase 25)
- MPP2 (MAGUK p55 scaffold protein 2)
- MVK (mevalonate kinase)
- MYL2 (myosin light chain 2)
- NDST1 (N-deacetylase and N-sulfotransferase 1)
- NFRKB (nuclear factor related to kappaB binding protein)
- NHERF2 (NHERF family PDZ scaffold protein 2)
- NTSR2 (neurotensin receptor 2)
- NUDT3 (nudix hydrolase 3)
- ODF1 (outer dense fiber of sperm tails 1)
- ORC1 (origin recognition complex subunit 1)
- P2RY11 (purinergic receptor P2Y11)
- PAIP2B (poly(A) binding protein interacting protein 2B)
- PAX8 (paired box 8)
- PCBP3 (poly(rC) binding protein 3)
- PDPK1 (3-phosphoinositide dependent protein kinase 1)
- PFDN1 (prefoldin subunit 1)
- PFKFB2 (6-phosphofructo-2-kinase/fructose-2,6-biphosphatase 2)
- PIGB (phosphatidylinositol glycan anchor biosynthesis class B)
- PITPNM1 (phosphatidylinositol transfer protein membrane associated 1)
- PKMYT1 (protein kinase, membrane associated tyrosine/threonine 1)
- PKN2 (protein kinase N2)
- PML (PML nuclear body scaffold)
- PNMT (phenylethanolamine N-methyltransferase)
- PPP1R10 (protein phosphatase 1 regulatory subunit 10)
- PRKCSH (PRKCSH beta subunit of glucosidase II)
- PRPH (peripherin)
- PSD4 (pleckstrin and Sec7 domain containing 4)
- PTGER3 (prostaglandin E receptor 3)
- PTPN9 (protein tyrosine phosphatase non-receptor type 9)
- RAP1GAP2 (RAP1 GTPase activating protein 2)
- RBM8A (RNA binding motif protein 8A)
- RPA2 (replication protein A2)
- RRP9 (ribosomal RNA processing 9, U3 small nucleolar RNA binding protein)
- S100PBP (S100P binding protein)
- SIK3 (SIK family kinase 3)
- SIN3A (SIN3 transcription regulator family member A)
- SLC12A4 (solute carrier family 12 member 4)
- SLC22A24 (solute carrier family 22 member 24)
- SLC5A2 (solute carrier family 5 member 2)
- SPPL2B (signal peptide peptidase like 2B)
- STAT5B (signal transducer and activator of transcription 5B)
- TBC1D22B (TBC1 domain family member 22B)
- TCF7 (transcription factor 7)
- TCOF1 (treacle ribosome biogenesis factor 1)
- TEFM (transcription elongation factor, mitochondrial)
- THRAP3 (thyroid hormone receptor associated protein 3)
- TMEM94 (transmembrane protein 94)
- TPMT (thiopurine S-methyltransferase)
- TRA2A (transformer 2 alpha homolog)
- TSPO2 (translocator protein 2)
- TUB (TUB bipartite transcription factor)
- USP19 (ubiquitin specific peptidase 19)
- USP39 (ubiquitin specific peptidase 39)
- VRK3 (VRK serine/threonine kinase 3)
- WNT10B (Wnt family member 10B)
- ZBED1 (zinc finger BED-type containing 1)
- ZKSCAN3 (zinc finger with KRAB and SCAN domains 3)
- ZNF337 (zinc finger protein 337)

Link: http://www.broadinstitute.org/gsea/msigdb/cards/MORF_CASP2
